Organism: Rattus norvegicus
Source: Rat Genome Database disease ontology annotations
Evidence codes: ISO sequence orthology

Genes annotated directly (2):
- Lrp6 (LDL receptor related protein 6): ISO from OMIM; ISO from ClinVar PMID:23033978
- Ubap1l (ubiquitin associated protein 1-like): ISO from ClinVar PMID:25741868

Disease: Selective Tooth Agenesis 7
Identifier: DOID:9008283
Synonyms: STHAG7
Parent terms: is a tooth agenesis
